YTHDF3 (Homo sapiens): relations recorded in MSigDB transcription factor motif sets

YTHDF3 has its expression controlled by AR; CREB1; EGR3; ELK1; ESR1; ESRRA; FOXO1; FOXO4; GABPA; GABPB2; MAZ; NFIL3; PAX4; SREBF1.